# Iris nodule

Organism: Homo sapiens
Source: Human Phenotype Ontology gene annotations

The presence of a nodule (small rounded lump of tissue) in the iris.

Genes with this phenotype in their diseases (1):
- RAI1 (retinoic acid induced 1): Smith-Magenis syndrome (ORPHA:819, occasional)

Further genes annotated to more specific terms (4):
- MSH6 (mutS homolog 6)
- NF1 (neurofibromin 1)
- NF2 (NF2, moesin-ezrin-radixin like (MERLIN) tumor suppressor)
- SPRED1 (sprouty related EVH1 domain containing 1)

Identifier: HP:0034819
Parent terms: is a Abnormality iris morphology
Child terms with annotated genes: Lisch nodules (4)
